Cell type: Astrocyte progenitor cell, Undefined
Species: Homo sapiens
Database: CellMarker 2.0
Papers: Mapping cis-regulatory chromatin contacts in neural cells links neuropsychiatric disorder risk variants to target genes. Nature genetics 2019 (PMID 31367015)
Tissue: Undefined
Condition: normal

Marker genes (2):
- ETNPPL (ethanolamine-phosphate phospho-lyase): reported as AGXT2L1; experiment (PMID 31367015)
- WIF1 (Wnt inhibitory factor 1): experiment (PMID 31367015)
